Organism: Homo sapiens
Source: Enrichr library Rare Diseases GeneRIF ARCHS4 Predictions
Set type: genes associated with a disease
Resource: https://www.ncbi.nlm.nih.gov/gene/about-generif

Genes (200):
ABCC8, ACACB, ADA2, ADAMDEC1, ADPRH, ADTRP, AKAP13, AMPD3, APOBEC3G, APOL2, APOL3, APOL6, ARHGAP31, ASAH1, B2M, BCL3, BEST1, BTG1, BTG2, C1QB, C1QC, C3AR1, CASP1, CASP10, CASP5,
CCDC69, CCL3, CCR1, CCR5, CD180, CD274, CD4, CD40, CD48, CD53, CD68, CD74, CD80, CD83, CD84, CD86, CDC42SE2, CFLAR, CIITA, CSRNP1, CTSH, CTSZ, CXCL16, CYLD, CYTH1,
CYTIP, DAZAP2, DENND4A, DHX58, DOCK10, DTX3L, DUSP2, ELAPOR1, EMILIN2, ENTPD1, EPSTI1, ERAP1, ERO1B, FCGRT, FGD2, FMNL3, FNIP2, FPR3, FXYD2, GADD45B, GBP2, GBP4, GCH1, GPRIN3, GSAP,
HAVCR2, HCLS1, HLA-A, HLA-DMA, HLA-DMB, HLA-DOA, HLA-DPA1, HLA-DPB1, HLA-DQB1, HLA-DRA, HLA-DRB1, HLA-DRB4, HLA-DRB5, HLA-E, ICAM1, IFI30, IFI35, IKZF3, IL10RA, IL21R, IL2RA, IL2RG, IRF1, IRF5, IRF9,
ISG20, JAK3, KYNU, LAP3, LAPTM5, LGALS9, LILRB1, LILRB4, LILRB5, LPXN, LY75, MAFB, MAN2B1, MAP4K1, MAPK13, MCOLN2, MR1, MS4A7, MSC, MSR1, MVP, MX1, MX2, NCKAP1L, NEUROD1,
NFKB1, NFKB2, NFKBIE, NFKBIZ, NLRC5, OAS1, OAS2, P2RX4, P2RX7, PARP14, PARP9, PHF11, PIK3AP1, PIK3R5, PRDM1, PRKCH, PSD4, PSMB9, PTGIR, PTPN6, PTPRE, RASSF5, REL, RELB, RILPL2,
RNF19A, RNF19B, RUNX3, SAMHD1, SAMSN1, SCGN, SCIN, SGPP2, SHFL, SIDT2, SIGLEC1, SLAMF1, SLAMF7, SLC15A3, SLC43A2, SLC7A7, SNX29, SOD2, SP100, SP110, SP140, SQOR, SSR4, STAT2, STAT3,
STAT6, STK17B, STX11, SUSD6, SYNE3, TACC1, TAP1, TEP1, TFEB, TMEM106A, TMEM127, TMEM176B, TMEM37, TNF, TNFAIP8, TNFRSF14, TNFRSF1B, TNFSF10, TNIP1, TRAF1, TRIM22, TYMP, XAF1, ZC3H12A, ZNFX1

Set: Insulin autoimmune syndrome
